Phenotype: T-shaped cell during recovery from stationary phase
Species: Schizosaccharomyces pombe
Database: PomBase single-locus phenotype annotations
Description: A cell morphology phenotype observed in the vegetative growth phase of the life cycle in which a new growth zone forms along the lateral portion of the cell (often in the middle) before septation, such that a single cell grows in the form of the letter T, when the cell population has been in stationary phase and is then placed in conditions that allow recovery.
Identifier: FYPO:0002848
Synonyms: T-shaped cell during vegetative growth following stationary phase
Parent terms: is a T-shaped vegetative cell

Genes whose perturbation gives this phenotype (6):
- mod5 (Tea1-anchoring protein Mod5): mod5delta (deletion, microscopy) PMID:21652630; mod5delta (deletion, microscopy) PMID:39509469; mod5delta (deletion, microscopy) PMID:12789340
- mug33 (protein mug33): mug33delta (deletion, microscopy) PMID:21652630
- rgf1 (RhoGEF family guanine nucleotide exchange factor Rgf1): rgf1deltaPH-deltaPTTR (partial_amino_acid_deletion, Not assayed or wild type, microscopy) PMID:39509469; rgf1delta (deletion, microscopy) PMID:39509469; rgf1deltaPH (partial_amino_acid_deletion, Knockdown, microscopy) PMID:39509469; 2 more
- tea1 (cell end marker Tea1): tea1delta (deletion, microscopy) PMID:39509469; tea1delta (deletion, microscopy) PMID:12789340
- tea2 (kinesin family plus-end directed microtubule motor Tea2): tea2delta (deletion, microscopy) PMID:11018050
- tea4 (tip elongation aberrant protein Tea4): tea4delta (deletion, microscopy) PMID:39509469
